Organism: Canis lupus familiaris
Source: Gene Ontology annotations
Aspect: biological process
Evidence codes: IEA electronic annotation

Genes annotated directly (1):
- CYBC1 (cytochrome b-245 chaperone 1): involved in, IEA

GO term: respiratory burst after phagocytosis
A phase of elevated metabolic activity, during which oxygen consumption increases, that occurs in neutrophils, monocytes, and macrophages shortly after phagocytosing material. An enhanced uptake of oxygen leads to the production, by an NADH dependent system, of hydrogen peroxide (H2O2), superoxide anions and hydroxyl radicals, which play a part in microbiocidal activity.
Identifier: GO:0045728
Synonyms: metabolic burst after phagocytosis; oxidative burst after phagocytosis
Parent terms: is a respiratory burst involved in defense response
